# Sidpn (similar to Deadpan)

Organism: Drosophila melanogaster
Source: GTRD 18.06
Method: at least one ChIP-seq meta-cluster of the factor in the promoter, -1000 to +100 bp from the transcription start site

Bound genes (1019):
14-3-3zeta, AANATL7, Abl, Ac13E, Ac78C, Acsf2, Act5C, Adck1, Adk2, alc, Alg3, alien, amon, AMPdeam, AP-2alpha, Apoltp, APP-BP1, apt, Aptx, aralar1, Arl1, Art3, aru, AsnS, ASPP,
asRNA:CR43257, asRNA:CR43470, asRNA:CR43481, asRNA:CR43964, asRNA:CR44065, asRNA:CR44107, asRNA:CR44382, asRNA:CR44390, asRNA:CR44512, asRNA:CR44892, asRNA:CR44996, asRNA:CR45270, asRNA:CR45305, asRNA:CR45804, asRNA:CR45908, asRNA:CR45928, asRNA:CR45999, asRNA:CR46005, Atat, Atf3, Atg18a, Atg8a, axed, Axn, Axs,
B52, ball, Bap60, bark, bbg, bbx, BCAS2, bcd, Bdp1, be, bel, bero, bgcn, bigmax, blw, Boot, Brf, brm, brwl, Btk, btsz, Bulli, bves, C15, C1GalTA,
cact, CAH3, caly, cana, CAP, Caper, Capr, CBP, Cbp20, CCHa1-R, CCT8, Ccz1, ced-6, CenG1A, CG10068, CG10147, CG10165, CG10214, CG10286, CG10338, CG10353, CG10366, CG10375, CG10383, CG10413,
CG10479, CG10527, CG10600, CG10602, CG10628, CG10802, CG10804, CG10898, CG1105, CG11151, CG11170, CG11180, CG11263, CG11267, CG11309, CG1142, CG11444, CG11723, CG11857, CG11964, CG11975, CG12096, CG12194, CG12236, CG12241,
CG12299, CG12316, CG12643, CG1271, CG1275, CG12929, CG12935, CG13016, CG13018, CG1309, CG13185, CG13390, CG13501, CG1354, CG13690, CG13887, CG13896, CG13901, CG13921, CG14100, CG14434, CG14636, CG14650, CG14762, CG14965,
CG14968, CG15011, CG15111, CG15118, CG15120, CG15237, CG15387, CG15390, CG15561, CG15747, CG15784, CG1607, CG1620, CG1635, CG16762, CG16956, CG17124, CG17129, CG17221, CG17260, CG17271, CG17294, CG17490, CG17646, CG1774,
CG17778, CG17896, CG1792, CG17977, CG17982, CG1812, CG18128, CG18549, CG18622, CG18661, CG1907, CG1943, CG1965, CG2211, CG2246, CG2258, CG2698, CG2816, CG2921, CG2930, CG2993, CG30010, CG3009, CG30349, CG30373,
CG3104, CG31145, CG31174, CG31224, CG31279, CG31407, CG31431, CG31789, CG31808, CG31886, CG32022, CG32066, CG32075, CG32115, CG32264, CG32267, CG32276, CG32486, CG3253, CG32767, CG32808, CG33099, CG33116, CG33169, CG33170,
CG3358, CG33695, CG33792, CG34038, CG34056, CG34126, CG34140, CG3587, CG3609, CG3626, CG3698, CG3792, CG3857, CG3919, CG4049, CG4199, CG42260, CG42360, CG42361, CG42379, CG42380, CG42381, CG42382, CG42613, CG42671,
CG42699, CG42724, CG42784, CG42837, CG4294, CG4297, CG4313, CG43293, CG43295, CG43345, CG43346, CG4338, CG43658, CG43736, CG43850, CG44286, CG4440, CG4496, CG4497, CG45064, CG45065, CG45101, CG4586, CG46339, CG4707,
CG4766, CG4820, CG4829, CG4860, CG4887, CG5013, CG5096, CG5098, CG5131, CG5254, CG5281, CG5335, CG5535, CG5541, CG5611, CG5757, CG5805, CG5823, CG5953, CG5973, CG6345, CG6511, CG6565, CG6785, CG6833,
CG6928, CG6966, CG7006, CG7029, CG7071, CG7099, CG7130, CG7148, CG7183, CG7218, CG7369, CG7379, CG7601, CG7627, CG7632, CG7639, CG7656, CG7668, CG7694, CG7737, CG7768, CG7841, CG7881, CG7943, CG7988,
CG8003, CG8034, CG8036, CG8079, CG8132, CG8176, CG8187, CG8188, CG8306, CG8320, CG8353, CG8360, CG8372, CG8389, CG8490, CG8788, CG8892, CG8908, CG9004, CG9147, CG9184, CG9338, CG9471, CG9522, CG9662,
CG9743, CG9921, CG9981, CG9992, Charon, chb, Chchd2, CHES-1-like, chif, CHMP2B, chn, Chro, CIA30, Cipc, Cirl, CkIalpha, cm, cmet, CngA, cnir, cnn, corolla, Cp190, cpo, CR42875,
crp, Csl4, CstF64, ctp, cuff, Cyp6u1, D19B, deltaCOP, Dhc64C, Dic1, didum, dikar, Dll, dnc, Doa, Dp, Dp1, dpa, Dph1, Dph4, Dpit47, dpr20, Dref, Drip, ds,
Dsp1, DUBAI, Dus2, Dus3, Dys, Dysb, E(var)3-9, E23, east, ebi, ed, eEF1alpha1, eEF1gamma, eEF2, eIF1, eIF2Bbeta, eIF3c, eIF6, Eip75B, elav, elm, EloA, EloB, Elp5, Elp6,
EMC6, Ent2, Ercc1, ERR, Ets96B, Exd2, FAM21, Fam92, Fas2, FBgn0028336, FBgn0035416, FBgn0036999, FBgn0037636, FBgn0086031, FBgn0259234, FBgn0259704, FBgn0259705, FBgn0260441, Fbw5, Fbxl4, Fbxl7, Fem-1, FER, Fer1HCH, Fer2LCH,
Fhos, Fkbp14, fkh, fliI, fok, for, fray, fru, Fsn, Fur1, fws, Gapdh2, Gart, Gbs-70E, GCS2beta, Gdap2, GIIIspla2, GlcAT-S, GlcT, Gmd, goe, Gpat4, Gpdh1, Gprk2, grh,
gro, grsm, Gs2, GstE13, GstT4, Hacl, Hakai, hdm, heca, Helz, Hem, Herp, Hex-A, Hexo2, His2Av, Hmbs, HmgZ, Hmt4-20, Hmu, Hpf1, hpo, hppy, Hr96, Hrb87F, Hrd3,
Hs2st, Hsc70-3, Hsp26, Hsp27, Hsp83, htk, Ide, ifc, IKKbeta, IleRS, imd, inc, Ing5, Ino80, InR, IntS10, IntS6, IntS9, Inx7, Ip6k, Irbp18, jar, jigr1, JMJD6, jp,
jvl, Jwa, Kah, Kank, Karl, Karybeta3, Kdm3, Kmn2, l(1)G0320, l(2)gd1, l(3)04053, l(3)L1231, l(3)neo38, l(3)psg2, lace, Lamtor3, larp, Lectin-galC1, LeuRS-m, lig, lilli, Liprin-beta, Lipt1, Lipt2, Lk6,
Lmpt, lncRNA:CR30055, lncRNA:CR31044, lncRNA:CR31840, lncRNA:CR32660, lncRNA:CR33218, lncRNA:CR42549, lncRNA:CR42657, lncRNA:CR42794, lncRNA:CR43126, lncRNA:CR43130, lncRNA:CR43144, lncRNA:CR43949, lncRNA:CR43963, lncRNA:CR44032, lncRNA:CR44092, lncRNA:CR44127, lncRNA:CR44149, lncRNA:CR44222, lncRNA:CR44498, lncRNA:CR44619, lncRNA:CR44651, lncRNA:CR44700, lncRNA:CR44799, lncRNA:CR44810,
lncRNA:CR44895, lncRNA:CR44966, lncRNA:CR45111, lncRNA:CR45168, lncRNA:CR45212, lncRNA:CR45321, lncRNA:CR45478, lncRNA:CR45588, lncRNA:CR45643, lncRNA:CR45668, lncRNA:CR45678, lncRNA:CR45693, lncRNA:CR45888, lncRNA:flam, lncRNA:marge, loco, Lon, lute, mAcon1, Mad, magu, Mal-A5, MAPk-Ak2, mars, mask,
mbc, mbl, MED15, MED16, MED27, MED30, MED4, Megf8, melt, MEP-1, Mer, MESR4, Mfe2, mfr, MFS10, Mgat2, MICAL-like, milt, mir-2491, mir-2496, mir-303, mir-4981, mir-9378, mir-982, Mkk4,
Mkp, mlt, mmy, Mnat9, Mnt, moody, Mpc1, Mppe, mrj, mRpL23, mRpL4, mRpL41, mRpL47, mRpS10, mRpS23, mrt, msn, Msp300, Mst36Fa, Mtch, mtd, Mtl, mts, mtSSB, Mur2B,
mura, muskelin, Muted, Mvb12, Myd88, MYPT-75D, Nacalpha, NaCP60E, Nadk1a, NC2alpha, Nct, ND-24, ND-ASHI, ND-MWFE, nebu, nej, Nelf-E, Neos, Nepl19, Nepl20, Nepl8, Nf1, NFAT, NimC4, ninaG,
nkd, nod, Nopp140, nrv1, Nrx-1, Ns2, ntc, NTPase, Nuak, numb, Nup154, Nup160, Nup37, Nup98-96, nxf4, Oatp30B, Obp99b, Ogg1, org-1, OtopLa, out, p24-1, p53, P5CDh1, P5cr-2,
Pal1, PAN3, papi, par-6, Pax, pbl, pck, PCNA2, Pde6, Pdk1, Pdrg1, pds5, pes, Pex11ab, Pgant3, Pgm1, PGRP-LB, ph-p, Phs, Phyhd1, pico, PIG-F, PIG-K, PIG-M, pigs,
Pits, pkaap, PKD, plu, PNPase, POLDIP2, Polr2F, Pop2, POSH, Ppcs, Ppt1, prage, pre-mod(mdg4)-AB, pre-mod(mdg4)-AD, pre-mod(mdg4)-AE, pre-mod(mdg4)-C, pre-mod(mdg4)-E, pre-mod(mdg4)-U, pre-mod(mdg4)-V, pre-mod(mdg4)-W, pre-mod(mdg4)-X, pre-mod(mdg4)-Y, promL, Prx6a, psq,
Ptpa, Ptpmeg2, PTPMT1, puc, px, pxb, r2d2, Rab30, Rab8, RabGGTa, RabGGTb, Rack1, Rad60, Ran, RanGAP, RapGAP1, Ras85D, RasGAP1, raw, rdgC, Rdh1, rdog, rdx, ReepA, Reg-5,
Regnase-1, Reph, Reps, REPTOR, Rev1, RhoBTB, RhoGAP19D, RhoGAP71E, RhoGAP93B, RhoGEF2, Rif1, Ripalpha, Rlb1, Rlip, RluA-1, Rnp4F, RnpS1, Rok, row, RpL13, RpL13A, RpL14, RpL17, RpL18, RpL18A,
RpL22, RpL23A, RpL24, RpL27, RpL27A, RpL28, RpL31, RpL32, RpL34b, RpL35A, RpL36A, RpL37-1, RpL37A, RpL4, RpL41, RpL5, RpL7, RpL8, RpL9, RpLP0, RpLP0-like, RpLP1, RpS10b, RpS14b, RpS15Aa,
RpS16, RpS18, RpS19a, RpS20, RpS21, RpS25, RpS27, RpS28b, RpS29, RpS3A, RpS4, RpS5a, Rs1, Rsbp15, Rtel1, Rtnl1, rumi, SamDC, Sarm, sau, Sbat, sbb, scaRNA:MeU1b-A234, scaRNA:MeU5-C46, scramb2,
scyl, Sdb, sdk, sds22, sea, Seipin, SelG, SerRS, Sesn, Setd3, Sfp26Ad, sgg, sgll, Sgt, Shawn, Shc, shep, shn, shop, sick, SIDL, simj, Sin3A, Sk2, SkpA,
sky, sle, SLIRP2, sloth1, sloth2, sls, slv, SMC2, Smg5, smp-30, snoRNA:185, snoRNA:M, snoRNA:Me18S-C1831, snoRNA:Me28S-A1322, snoRNA:Me28S-A774a, snoRNA:Me28S-A774b, snoRNA:Me28S-A982a, snoRNA:Me28S-G2173, snoRNA:Me28S-G3255a, snoRNA:Me28S-G980, snoRNA:Me28S-U2134a, snoRNA:Me28S-U2134b, snoRNA:Or-aca5, snoRNA:Or-CD11a, snoRNA:Or-CD11b,
snoRNA:Or-CD11c, snoRNA:Psi18S-1275, snoRNA:Psi18S-1295, snoRNA:Psi28S-1175a, snoRNA:Psi28S-1232, snoRNA:Psi28S-2562, snoRNA:Psi28S-2648, snoRNA:Psi28S-2949, snoRNA:Psi28S-3327a, snoRNA:U49:66Da, snoRNA:U49:66Db, snRNA:U1:95Ca, snRNA:U6:96Ac, Sodh2, Sox14, SP1173, sp3, Spase22-23, Spc25, Spec2, Spn, Spn55B, spri, Sptr, Sptz,
Src64B, Srp14, Sry-delta, Ssl1, SsRbeta, sta, stau, stc, stet, sti, Stt3A, stwl, sut1, SuUR, Svil, svr, swa, Syx4, t-cup, Taf4, Taf8, tamo, Tango10, tank, Tapdelta,
Tbcd, Tcs5, Ten-a, Tfb4, TfIIA-S, Thor, Tina-1, Tl, Tmem18, Tob, Toll-7, Tom, Top1, Top3beta, TppII, Traf6, tral, TRAM, Treh, Trmt6, tRNA:Glu-TTC-1-4, tRNA:His-GTG-1-2, tRNA:His-GTG-1-3, tRNA:Ile-AAT-1-9, tRNA:Thr-AGT-1-4,
tRNA:Tyr-GTA-1-7, tRNA:Tyr-GTA-1-8, Trp1, Trpm, Try29F, Tsp3A, Tsp42Eg, Tsp42El, Tsp66E, tty, twz, tyn, tzn, Ubr3, Ufc1, Ufsp1, Ugalt, Uhg4, unc-5, Unr, usp, Usp12-46, Usp32, Vha100-2, Vha16-5,
Vha36-1, Vha68-2, Vps29, Vps33B, Vps36, WASp, wrd, wtrw, wuho, X11L, yin, yip2, yki, Ykt6, yps, Z600, zf30C, Zfrp8, Zn72D
